GO term: acrosin binding
Species: Bos taurus
Database: Gene Ontology annotations
Description: Binding to acrosin, a protein that is found in the acrosomes of sperm and possesses protease and carbohydrate binding activities.
Identifier: GO:0032190
Parent terms: is a enzyme binding
Aspect: molecular function
Evidence codes: IBA biological aspect of ancestor; IEA electronic annotation

Genes annotated directly (3):
- ZP3 (zona pellucida glycoprotein 3): enables, IBA
- ZP4 (zona pellucida glycoprotein 4): enables, IBA
- ZP2 (zona pellucida glycoprotein 2): enables, IEA; IBA
